Abnormal Tumor Morphology MP:0003448
Mus musculus, Enrichr library MGI Mammalian Phenotype Level 4 2024

Set type: genes associated with a phenotype
Resource: http://www.informatics.jax.org/

Genes (22):
Lats1, Tsc1, Rhoj, Il12rb2, Hpcal1, Trp53, Cav2, Apc, Ace, Msh2, Plk3, Fos, Ar, Arhgef4, Plau, Sf1, S1pr2, Prdx1, APOBEC3B, Mmp9, Cxcr2, Prf1
